# increased cardiac stroke volume

Organism: Rattus norvegicus
Source: Rat Genome Database, Mammalian Phenotype annotations

increase in the volume of blood pushed into the aorta with each beat of the heart

Genes whose perturbation gives this phenotype (1):
- Plekha7 (pleckstrin homology domain containing A7): PMID:25136115

Identifier: MP:0011951
Parent terms: is a abnormal cardiac stroke volume
